Organism: Homo sapiens
Source: KEA3, STRING.bind library
Content: physical partners from STRING

Interacting proteins (255):
PLK3, CDC26, EVI5, CLIP1, NUP133, PDS5B, EWSR1, POU5F1, SMC3, MICU1, PPP1R7, CDCA8, PDS5A, LRRC43, DUSP23, PCNT, PPP1CB, LRRIQ1, VRK1, ZWINT, CENPF, CEP97, CLIP4, CEP135, DYNC1H1,
ANAPC5, SKA2, CDKN3, CKAP5, KIF18B, TP53, CDK16, UBC, SGO1, BIRC5, MAPRE2, CDK1, DYNC1LI2, CENPS, PPP1CA, UBE2D1, DSN1, CDK15, LRRIQ3, RPS27A, NDE1, ERCC6L, DNAAF11, LRRC56, KLHL13,
UBE2T, ANAPC2, RASA1, KNTC1, DCAF10, WDR62, KIF11, LRRC9, STAG1, DNAAF1, ANAPC4, BIRC8, PPP1CC, CDCA5, AURKC, CENPC, CENPN, AHCTF1, KIF22, KIFC2, DYNC1I1, CNTRL, HRAS, CENPI, RBBP4,
RANGAP1, CDK17, PLK5, CDK18, LRRC61, PDE4DIP, CENPQ, BIRC7, NDEL1, DIAPH1, STAG2, LRRC49, LRGUK, NUP85, CENPP, DNAL1, TAOK1, CDK4, KIF6, PPP2R5C, PPP4R1, KNL1, PAFAH1B1, CLASP1, ANAPC1,
WDR73, CENPT, CDK14, LRRCC1, PLK4, DYNLL1, RBBP7, HAUS6, KIFC3, CENPL, BORA, A1BG-AS1, CENPA, AKAP9, ZW10, MUCL3, SPC24, DYNC1I2, SPDL1, CPAP, IFT25, CENPK, SRI, NUP43, LRRC46,
UBE2C, BIRC3, CUL3, CDC14A, DIAPH3, CDK5RAP2, RACGAP1, CENPO, FBXL7, CDC27, MIS12, DMP1, PLK1, CDK6, HAUS1, PPP2CA, NUDC, INCENP, BUB3, RCC2, IBSP, SMC1A, TPX2, KLHL9, PPP2R5D,
KIF2B, NEK2, NUP107, UBE2E1, CLASP2, USP35, CDK3, TERF1, SEPTIN1, CDC20B, CDC14B, DIAPH2, WDR59, RAD21L1, SKA1, HSPA4, KIFC1, CDK2, AURKA, UBB, RP1, DCTN1, PPP2CB, DRC3, TTK,
KIF18A, TACC1, PPP2R1B, UBA52, KIF2C, BIRC2, LEO1, XIAP, CDC16, XPO1, ANAPC16, NUF2, BUB1, ZWILCH, PPP2R5A, DYNC1LI1, NSL1, PLK2, PTPDC1, NAIP, CCP110, PPP2R5E, B9D2, KIF2A, CENPU,
NDC80, FBXL4, CDC42, ANAPC10, REC8, KIF17, LRRC23, MAPRE1, FLOT1, PSMA3, MAD1L1, BIRC6, NEDD1, MAPRE3, NUP37, ANAPC11, BUB1B, CDC23, NF1, CENPM, CDC20, KIF24, SGO2, TEN1-CDK3, AARS1,
PARP1, DYNLL2, SEC13, PPP2R5B, OGA, RANBP2, FZR1, RPS27, KIF19, ANAPC15, NUP160, SPC25, TUBG1, PPP2R1A, MTUS1, SMC2, SMC4, TUBG2, MAD2L1, ITGB3BP, NOC2L, CENPH, BRCA2, CENPE, ANAPC7,
RAD21, NCAPD2, WAPL, KAT5, KIF25

Kinase: AURKB (aurora kinase B)
